# regulation of cell motility

Organism: Homo sapiens
Source: Harmonizome dataset GO Biological Process Annotations 2025
Set type: biological process
Association: gene-biological process associations from curated gene annotations
Measurement: association by literature curation

Any process that modulates the frequency, rate or extent of cell motility. (Gene Ontology, GO_2000145)

Genes (127):
FLNA, ABI3, TMSB4X, PRKX, TWIST1, ADGRG3, BEX4, PLXNA2, SPOCK2, PHPT1, CCR7, TMIGD1, PLXNB1, AMOTL1, PLXNA1, AMOTL2, CORT, FGF3, ABL2, C1QTNF8, USP17L2, CADM4, TTBK2, FGF9, NTN1,
ENPP2, SST, PDZD2, SERPINE2, CSF1R, CYRIB, CFAP20, MACF1, KIF2A, TBCCD1, TMSB4Y, DOCK10, DUOXA2, SLK, PLXNB2, PLXNC1, CCL19, PEAK3, SGK1, PKN1, FGF6, CCDC125, CCDC25, ERBB4, FGF5,
AMOT, RCC2, TACSTD2, KIF14, SPOCK3, FGF8, FGF20, LDB2, TRIM32, FGF18, CEACAM1, FGF1, RHOA, DUOX1, FBLN1, MEAK7, NEXN, PARD6B, FGF19, TMSB15B, FGF4, FES, ROCK2, ROCK1, FGF13,
TNNC1, DAPK3, FGF17, GATA3, PLXND1, ARHGAP18, FRMD5, CCL21, FGF10, ROBO4, HACE1, TNXB, TMSB10, SPINT2, DUOX2, LMNA, RHOB, CRK, FUT3, AKT2, PLXNA3, MINK1, TMSB15C, PRAG1, CAMSAP3,
FGF21, LMO4, CDK6, FGF16, PLXNA4, PEAK1, PKN2, TNN, PLEKHG3, FGF22, RTN4, RIGI, ABL1, SPATA13, INPP5F, AKT1, TNR, CAVIN1, FGF7, RNASE1, SRCIN1, MOGAT3, KRT5, SGK3, TGFB1,
FGF23, WAS

Link: http://amigo.geneontology.org/amigo/term/GO:2000145
